GO term: response to monoamine
Species: Mus musculus
Database: Gene Ontology annotations
Description: Any process that results in a change in state or activity of a cell or an organism (in terms of movement, secretion, enzyme production, gene expression, etc.) as a result of a monoamine stimulus. A monoamine is any of a group of molecular messengers that contain one amino group that is connected to an aromatic ring by ethylene group (-CH2-CH2-). Monoamines are derived from the aromatic amino acids phenylalanine, tyrosine, histidine and tryptophan.
Identifier: GO:0071867
Synonyms: response to monoamine stimulus
Parent terms: is a response to nitrogen compound
Child terms with annotated genes: cellular response to monoamine stimulus (47); response to catecholamine (49); response to serotonin (4)
Aspect: biological process
Evidence codes: IEA electronic annotation; IMP mutant phenotype

Genes annotated directly (2):
- Atp1a3 (ATPase, Na+/K+ transporting, alpha 3 polypeptide): acts upstream of or within, IMP PMID:20850480
- Gnao1 (guanine nucleotide binding protein, alpha O): involved in, IEA

Further genes annotated to more specific terms (49):
Adcy5, Adcy6, Adrb2, Aplp1, App, Comt, Dnm2, Drd1, Drd2, Drd3, Drd4, Drd5, Flna, Gm527, Gna11, Gna14, Gna15, Gnai1, Gnal, Gnaq, Gnas, Gnb5, Gper1, Htr1a, Htr2a,
Htr2b, Htr2c, Htr3a, Htr3b, Htr4, Htr6, Htr7, Htt, Klf16, Lrrk2, Mbd2, Ncstn, Nherf1, Nr1h4, Nr4a3, Oprm1, Prkd1, Ptger1, Rgs9, Sin3a, Slc1a1, Slc6a4, Taar1, Tgm2
